Organism: Macaca mulatta
Source: Gene Ontology annotations
Aspect: biological process
Evidence codes: IEA electronic annotation

Genes annotated directly (1):
- TRPV1 (transient receptor potential cation channel subfamily V member 1): involved in, IEA

GO term: response to capsazepine
Any process that results in a change in state or activity of a cell or an organism (in terms of movement, secretion, enzyme production, gene expression, etc.) as a result of a capsazepine stimulus.
Identifier: GO:1901594
Parent terms: is a response to nitrogen compound; is a response to oxygen-containing compound
